GO term: globoside metabolic process
Species: Canis lupus familiaris
Database: Gene Ontology annotations
Description: The chemical reactions and pathways involving globosides, globotetraosylceramides, ceramides containing a core structure of GalNAc-beta-(1->3)-Gal-alpha-(1->4)-Glc(I). Globosides are the major neutral glycosphingolipid in normal kidneys and erythrocytes.
Identifier: GO:0001575
Synonyms: globoside metabolism
Parent terms: is a glycosphingolipid metabolic process
Child terms with annotated genes: globoside biosynthetic process (1)
Aspect: biological process
Evidence codes: IDA direct assay

Genes annotated directly (1):
- GBGT1 (globoside alpha-1,3-N-acetylgalactosaminyltransferase 1): involved in, IDA PMID:8855242

Further genes annotated to more specific terms (1):
- PLEKHA8 (pleckstrin homology domain containing A8)
